infantile cerebellar-retinal degeneration
Caenorhabditis elegans, Alliance of Genome Resources disease annotations

A neurodegenerative disease that is characterized by onset between ages 2 and 6 months of truncal hypotonia, athetosis, seizures, and ophthalmologic abnormalities, particularly optic atrophy and retinal degeneration.

Identifier: DOID:0050883
Synonyms: ICRD
Parent terms: is a autosomal recessive disease; is a optic atrophy; is a retinal degeneration; is a Psychomotor Disorders; is a Athetosis; is a primary cerebellar degeneration
Evidence codes: IEA electronic annotation

Associated genes (1):
- aco-2 (putative aconitate hydratase, mitochondrial): implicated via orthology, IEA based on ACO2 (Hsa), mAcon1 (Dme)
